PDX1 (pancreatic and duodenal homeobox 1)
Homo sapiens, ChIP-Atlas target genes

Method: ChIP-seq peaks within 5 kb of the transcription start site, averaged over public experiments; at most 1,000 genes are listed

Genes ranked by mean peak score (1000):
DEPP1, ING3, NRL, DCAF11, CCDC86, PEF1, FOXL1, PPP5C, RIN2, CFC1, TNFAIP2, CFC1B, HSPB8, PRR13, HIC2, RIMBP2, ZNF710, OTX1, ULBP3, RBPJ, ADCYAP1, MASP2, RFT1, CNR1, SH2D3C,
PAFAH1B2, MGST2, MORC4, CLDN15, LRRC15, BTG1, KLHL38, IRS2, VAV3, PIH1D1, ALDH16A1, FABP5, ST3GAL6, MYCBP2, TBC1D10B, MYL11, KPNA7, SH3BGRL2, TRIM72, PYDC1, SSRP1, P2RX3, SLC22A2, KCNH2, SALL4,
BTBD17, SPECC1, HPGD, MANEAL, TTLL8, TCF24, FZD8, DRD2, ANKRD53, PRKAG2, KRT15, KAT2B, ITM2C, FGF11, RIGI, GBX1, BCAS1, TMEM102, GRHL3, DHCR24, FBXO8, CEP44, HNMT, AKIRIN2, PPFIBP2,
SLC1A7, IGF2, CCDC88B, SRP9, INPP5A, SPINT2, SMIM19, SLC20A2, YJU2, RAB11B, MAD2L2, DRAXIN, PHF14, RBFOX1, EXOC3L4, ACKR3, FSTL5, FGF5, PXN, ANKRD6, ERI3, CARD8, ASF1B, LCOR, LYPD6B,
TMEM9, KDM6B, SEMA4B, TRIB2, SYF2, MECOM, TOMM6, PRICKLE4, FRS3, IQGAP2, WIZ, MTCL1, SEMA6D, PSMB2, N4BP2L1, GRB2, DZIP3, CIP2A, TSHZ2, MYSM1, NR4A1, CPA1, C6orf163, RAI14, PRR25,
OTOP3, RBFOX2, NEUROG3, MEGF6, NRG2, ZRSR2, PTGR3, TSHZ1, LENG9, DHRS3, ZNF503, ZFHX4, CYP51A1, GBA1, DSCAML1, PHACTR3, SCN3B, GTPBP4, NCAPH2, LMF2, ZNF423, SERTAD3, SATB2, TPPP3, PREP,
PAX2, DUSP6, NSD2, TRIM8, ALDH7A1, HSDL1, DNAAF1, TMEM59, PDGFD, PLXNB1, NCALD, NEGR1, SPRR1A, HOXA2, FLVCR1, RAP1GAP, TMEM120B, NUDT15, SCNN1A, LTBR, MID1, HTR3B, RARB, CCNJL, YIPF6,
ADAM8, GALM, TGFB2, SLC52A3, FGFR2, DHX32, HOXB2, DDI2, SERPING1, LOC100129484, JUP, EPHA1, BCDIN3D, GCSAM, RPL35A, DRC9, POLD3, MPPED2, TACC1, COX5A, CDH18, TARBP2, MAP3K12, TMEM138, CYB561A3,
DTX2, IL26, TCERG1, KCTD6, MDM2, RIPPLY3, HDAC4, ZNRF3, APMAP, ARHGAP28, USP40, CALCR, ITGB1BP1, CPSF3, SERP1, EIF2A, MARCHF5, CPEB3, HOXA1, PDZRN3, COQ9, CIAPIN1, PRKCG, CAPRIN2, ZNF510,
MAP1LC3B, FBXO31, TUFM, SH2B1, FBXO32, MACROH2A1, PNRC2, SLC23A2, LZTS1, AP1S2, SMAD7, OR52I2, OR52I1, LRMDA, EVI5L, SHB, SRF, PDCL, FAM78B, GNAI1, ABR, CRADD, AFG3L2, PFKFB3, SPACA1,
FAM161A, ZFP64, GOLPH3L, RANGRF, ZBTB38, HNF1B, TMEM267, CDC50A, HNRNPL, SDSL, PKNOX1, TESK2, MORC3, DDX21, ZNF700, NANOS3, MYCL, NGFR, KRT4, CLDN14, TLX1, EHF, CLCN3, USH2A, SERINC5,
CLU, WEE2, DENND11, UFD1, CDC45, GLYATL1, PLCG2, ZNF831, RGMB, RGMA, ROBO1, LRIT2, EXT1, CACNG1, SCN8A, CCL25, ALKBH5, LAMTOR3, NAXD, ANK3, GLDN, MLLT11, CDC42SE1, RPS11, LYZL6,
KCNK16, TMEM214, PEMT, MEIS1, GFRA3, SCARA3, DTX4, SCMH1, PTK7, SCML4, IQCF1, DNAJB2, ACTN4, HOXA3, GNAI3, HPDL, DPP6, DDX39B, DOK5, CDON, VCPKMT, TCF7L2, SALL1, UBE2F, SLC16A8,
SLC60A1, TRAPPC14, C22orf39, GET1, RESF1, ZBTB18, SEC14L1, IGFBP2, CCZ1, EIF3D, SPTSSA, FAM222B, CYSLTR2, TMCO6, NCOA6, MRTFB, TMEM125, STAMBP, COL18A1, PTPN23, B4GALT7, BECN1, CACFD1, MTRNR2L2, MSH3,
DHFR, GIPR, SP7, CSF2, PSMA3, TRIM24, P2RX6, ANGEL2, CDIN1, TTLL6, PLEKHG1, ZNF8, KIAA1217, SLC6A12, SIVA1, CSRP1, OLA1, SIGLECL1, GOLIM4, EIF2B5, GDF2, PDE4DIP, TMC7, RAPGEF4, MXRA7,
EPC1, UCKL1, C2CD5, MED7, FAM111B, ABI3BP, TIRAP, PAQR9, SSU72, MAP3K7CL, SHC2, SEC22C, LIN28A, FSTL1, STAR, NRG1, PIK3IP1, KRT13, DNAH2, HNRNPDL, ENOPH1, ZNF703, PPP1R42, KCNT2, ADSL,
RHOC, NAGLU, MEIS3, PODNL1, DCAF15, MRS2, PLXNC1, PDXDC1, NHSL1, SULT2A1, MAST4, VCAN, RGN, GATAD2B, CREBRF, MACF1, TK1, IVD, DCTN3, CADM1, ARID3C, ZNF44, CRX, ZNF614, MAP4,
TSPAN12, FZD7, KHSRP, POU3F1, MTRNR2L8, HBQ1, HBA1, CCND1, PPP1R15A, TMEM64, MYBPC1, ANKHD1-EIF4EBP3, ANKHD1, ADGRG7, RPL22, FPGS, TUBB2A, ATG2A, STX2, CELF2, ZNF770, RGS9, COPZ1, VAMP5, MLEC,
ZFAND6, NIM1K, GAREM2, MKRN2OS, DGAT2, ID1, TGFBR3, PAXBP1, ZNF429, SUN2, REN, PAPPA, PRDM6, SF1, ZNF230, TUBA4B, TUBA4A, STK16, PROCA1, MPP7, GLB1L, EXOG, TUBG1, RETREG3, MPP4,
CDKL4, CEP295, LCTL, TRPM1, RERE, SCRG1, EXPH5, NRXN3, PLEKHA6, GCNT2, CCDC59, NAA38, NLGN4X, ERAP1, GTPBP6, LIX1, NGF, ATP6V0D2, TLE3, RPS6, ZNF782, ZNHIT3, TMED9, CS, EDNRB,
PRICKLE1, KIRREL2, USP6NL, SCAF1, RRAS, INTS8, CITED4, RIPK2, NUP42, PCSK5, CDA, NFE2L2, SPATA7, TBL1X, ZNF738, KCNB1, DMBX1, LPIN1, PARVB, PDE8A, BMP2, SPTB, MB, ARHGAP25, SEH1L,
DLG2, KDM2B, KRT18, VWA3B, TOM1L2, DRC3, DIAPH1, SARS2, MRPS12, ODAD2, EGR2, C3orf86P, GPR68, KMT5C, SRD5A3, C5, CAMK1D, ST7, CFAP69, RALGDS, TET3, SHF, MRPS16, TJP2, SLC2A2,
COG3, PLXDC1, TMEM91, B9D2, SPATA17, NUP205, GPATCH2, ITGAV, FANCD2, UGT3A1, IGSF23, RNF213, OBI1, HEXIM2, PPP3CA, VPS36, PSMB4, CKAP2, UMODL1, GABARAPL2, TBC1D31, SLC7A11, VIPR2, EVX1, EFNB1,
CYTH1, SSUH2, CEBPB, SMIM13, ARSF, OPTN, CER1, CCDC3, ZNF749, ONECUT1, MLXIPL, RHOBTB2, VMA21, LOC102723360, TIPARP, TMEM88, CYB5D1, ANKRD1, H2BC26, H2AC25, MPI, FGFR1, RNF20, NAV2, PLCL1,
DCSTAMP, RILPL1, NTMT2, GATA3, TBC1D17, ANKH, AKT1S1, SLC38A9, RFLNA, PPARGC1A, SCAMP4, ADAT3, ELAVL2, CREBL2, ZIC4, ZIC1, MFHAS1, SYTL2, TACO1, CBX5, ADH1A, NPY1R, NEUROD1, MAMDC2, DYNC1H1,
TAL2, INPP5B, P2RX1, ATOSA, PHLPP1, GINS2, NAT1, FBLL1, NRXN1, CHD3, CHCHD3, CROT, PNPLA7, MRPL41, GOT2, LRIG3, CFAP221, FAM106C, CCDC149, ATP1B1, SNX13, CXCL13, EEIG1, CDC6, TAF1B,
ZNF585A, GATA4, TOR2A, MAD2L1BP, KRCC1, GTPBP2, TKT, METTL24, BAHCC1, SLC25A23, CRB3, SEC11C, GMNC, OVGP1, ING1, MST1L, CTBP2, NGB, RHBDD1, KRABD2, FAM120B, DLL1, HSD17B12, AGTR1, SNX16,
GARIN5A, EMC10, JAKMIP1, TAS2R8, TSPYL4, DSE, ETV3L, ZNF521, PMM1, PCGF1, LBX2, FCHSD2, NLGN1, EXOSC6, FGFRL1, SUPT20H, PIGQ, NHLRC4, PSMD8, DDX5, SETD7, SPEGNB, GMPPA, HSD11B1, TMEM139,
CASP2, STYXL1, S100A13, CHTOP, GTF2H2, DAPL1, SCOC, CBX4, KRIT1, ANKIB1, MEF2C, IRX4, HMGCS2, TRIM16L, FSTL4, AP3M2, GDAP1L1, RAD54L2, BRWD1, COL19A1, IL11RA, GRWD1, RAB17, ANGPT2, GSG1,
AUTS2, TXNRD1, HOXA4, VPS45, ALG10B, LPIN3, AGTPBP1, ANAPC15, CACHD1, PRKACB, YWHAH, SLIT1, EDEM2, GATAD2A, YJU2B, STX6, SPDYE14, SPDYE10, LCK, FAM167B, ESM1, SLC7A7, SESN2, TMED7-TICAM2, TMED7,
SLC15A3, RPL26, CPE, AGAP11, ADIRF, IKZF4, ISYNA1, IRF7, CORO2B, RNF43, TBPL1, KCNIP4, GPR84, GTF2H2C, NFIB, GSE1, WASHC3, ZNF585B, FYN, CARM1, RBP5, CLSTN3, NFYC, CCNG1, TSPAN14,
RTTN, RNF217, RAD52, MYO18A, FBXW7, PDX1, IQGAP1, AADAT, MEIS2, PCF11, MATCAP1, LAPTM4B, TADA2B, CFAP184, BAIAP2, ZNF827, RICTOR, PPP1R16A, FOXH1, ZNF784, LGR5, LRRTM2, CTNNA1, NEMP1, CASC3,
CACNA1D, SNAI3, NT5DC3, EPHA7, CHD1, FBXO11, ZNF669, BRD3, DGCR2, FDFT1, RPL19, ELL2, CACNB1, INTS6, TET2, TUBB1, PRRT1, PPT2, GTF2H2C_2, CYCS, DENND2C, ADNP, CCT8, SLC60A2, TUBB4B,
SEL1L, ZNF430, POGLUT3, KRT28, HSPA1L, HSPA1A, LIN28B, ZMAT3, UXS1, FAM107B, C10orf143, ZNF571, ZNF540, HECW2, PHLDA1, ANO6, TMEM200B, ST3GAL5, CALCA, RBL2, OSTF1, NMRK1, H4C7, H3C7, H2BC9,
APEH, ZNF613, HEXIM1, ULBP1, PKD1L2, NPEPPS, CASTOR2, TAS2R7, HAPSTR1, ADGRG1, TRIOBP, RAB3GAP2, MVD, FH, KRTAP12-1, ASAP1, BANP, ZNF25, SLFNL1, GADD45A, CEP120, HSPA9, MUC22, POFUT4, ZBTB37,
BEND5, GOLGA8B, TOE1, MUTYH, PCDH15, SPRED2, ABCG2, LIMD1, RIPK4, PPP1R13L, POLR1G, AKAP19, DMAP1, CXXC1, GTF2H4, ELMO2, DPYSL5, KIF5C, DENR, CPEB2, ADAMTS17, HES1, PPIP5K2, GIN1, SLC39A6,
PPP1R12A, REPS2, HAND1, AGFG2, GRK6, SPMIP5, ACY3, SPATC1L, ZNF516, RNF138, HSP90B1, ATP6V1C1, DENND4A, TMEM109, CEP295NL, CNTN5, CFAP36, SORBS3, SCD, TMEM39B, S100A2, DST, ACYP1, UVRAG, MRPS9,
ARID5B, SF3B6, FAM228B, ZC3H10, RAB5B, NR2F1, RBM20, PDHX, APIP, LOXL4, GSK3A, SNTB2, NOM1, UNC5D, PPIL2, NAA25, TTYH3, ZBTB9, YWHAH-AS1, IL17RE, SH3PXD2A, SETD1B, TOM1, SPPL3, IRF8,
NR3C2, DPF3, JOSD1, GTPBP1, DHRS7B, CSTL1, ADAM17, CLPP, CCZ1B, ARFGEF2, TRIM2, OTUD4, HSPB1, PKNOX2, SLITRK6, NXPH2, AKR1C1, ITGA3, ALOX5AP, SPTY2D1, EBF2, POU3F2, EIF3F, EHD4, TM4SF4,
TFB1M, FAM184A, B3GALT5, MTRNR2L1, IL19, COL12A1, CLIC5, OPA3, SASH1, CNOT3, YPEL5, TTC29, PGAP1, GOLGB1, LRCH3, RPS6KA2, KANK1, NR0B2, ZNF493, SYNJ2BP-COX16, SYNJ2BP, PPP4R3B, ABL1, COX6A1, BCL11B
